Set: WP_LUNG_PATHOLOGY_OF_COVID_19
Species: Homo sapiens
Database: MSigDB 2026.2.Hs, WikiPathways
Description: Lung pathology of COVID 19
Exact source: WP5146

Members (20):
IL18, CCL2, RIGI, CXCL11, STING1, TLR3, CXCL9, TLR7, NFKB1, IL6, IFIH1, CGAS, TNF, TBK1, TLR8, IL1B, MAVS, IRF3, CSF2, CXCL10
